Organism: Homo sapiens
Source: Rat Genome Database disease ontology annotations
Evidence codes: IAGP association of genotype and phenotype

Genes annotated directly (3):
- SLC39A8 (solute carrier family 39 member 8): IAGP from ClinVar; IAGP from OMIM; IAGP from ClinVar PMID:25741868; 1 more
- SCAF4 (SR-related CTD associated factor 4): IAGP from ClinVar PMID:25741868
- ELAC2 (elaC ribonuclease Z 2): IAGP from ClinVar PMID:28492532

Disease: congenital disorder of glycosylation type IIn
A congenital disorder of glycosylation type II that has material basis in an autosomal recessive mutation of the SLC39A8 gene on chromosome 4q24.
Identifier: DOID:0070266
Synonyms: carbohydrate deficient glycoprotein syndrome type IIn; CDG2N; CDG IIn; CDGIIn; CDG syndrome type IIn; congenital disorder of glycosylation type 2N
Parent terms: is a congenital disorder of glycosylation type II; is a autosomal recessive disease
